Organism: Mus musculus
Source: Gene Ontology annotations
Aspect: cellular component
Evidence codes: IEA electronic annotation; ISO sequence orthology; ISS sequence or structural similarity

Genes annotated directly (8):
- Marcks (myristoylated alanine rich protein kinase C substrate): located in, ISO
- P2rx7 (purinergic receptor P2X, ligand-gated ion channel, 7): located in, ISO
- Rock1 (Rho-associated coiled-coil containing protein kinase 1): located in, IEA
- Tpm1 (tropomyosin 1, alpha): located in, ISO
- Anln (anillin, actin binding protein): located in, ISS; IEA; ISO
- Fhod1 (formin homology 2 domain containing 1): located in, IEA
- Panx1 (pannexin 1): located in, IEA; ISO
- Ptprc (protein tyrosine phosphatase receptor type C): located in, IEA; ISO

GO term: bleb
A cell extension caused by localized decoupling of the cytoskeleton from the plasma membrane and characterized by rapid formation, rounded shape, and scarcity of organelles within the protrusion. Blebs are formed during apoptosis and other cellular processes, including cell locomotion, cell division, and as a result of physical or chemical stresses.
Identifier: GO:0032059
Synonyms: plasma membrane bleb
Parent terms: is a plasma membrane bounded cell projection
